# Purkinje cells, Brain

Organism: Pan paniscus
Source: singleCellBase
Tissue: Brain

Markers, PMID 32424074 (4):
CALB1, LMO7, NECAB2, PCP4

Papers: Single-cell-resolution transcriptome map of Human, chimpanzee, bonobo, and macaque brains
